Organism: Homo sapiens
Source: Enrichr library DisGeNET
Set type: genes associated with a disease
Resource: https://www.disgenet.org

Genes (69):
- AGT (angiotensinogen)
- IL18 (interleukin 18)
- ACE (angiotensin I converting enzyme)
- ANGPT2 (angiopoietin 2)
- NOS3 (nitric oxide synthase 3)
- PON1 (paraoxonase 1)
- PTX3 (pentraxin 3)
- PTHLH (parathyroid hormone like hormone)
- SERPINE1 (serpin family E member 1)
- LEP (leptin)
- HSPD1 (heat shock protein family D (Hsp60) member 1)
- REN (renin)
- ITGA2B (integrin subunit alpha 2b)
- CRP (C-reactive protein)
- MYD88 (MYD88 innate immune signal transduction adaptor)
- TNFSF14 (TNF superfamily member 14)
- CCL3 (C-C motif chemokine ligand 3)
- APOE (apolipoprotein E)
- OGFOD1 (2-oxoglutarate and iron dependent oxygenase domain containing 1)
- TNF (tumor necrosis factor)
- VEGFA (vascular endothelial growth factor A)
- TNFRSF11A (TNF receptor superfamily member 11a)
- FGB (fibrinogen beta chain)
- PARP1 (poly(ADP-ribose) polymerase 1)
- MIR155 (microRNA 155)
- AHR (aryl hydrocarbon receptor)
- EEF1A2 (eukaryotic translation elongation factor 1 alpha 2)
- IFNG (interferon gamma)
- VPS51 (VPS51 subunit of GARP complex)
- CXCL8 (C-X-C motif chemokine ligand 8)
- FSD1L (fibronectin type III and SPRY domain containing 1 like)
- CXCR4 (C-X-C motif chemokine receptor 4)
- BDNF (brain derived neurotrophic factor)
- MALAT1 (metastasis associated lung adenocarcinoma transcript 1)
- MIR451A (microRNA 451a)
- ITGB3 (integrin subunit beta 3)
- FST (follistatin)
- FSD1 (fibronectin type III and SPRY domain containing 1)
- MIR208B (microRNA 208b)
- TLR4 (toll like receptor 4)
- IL6 (interleukin 6)
- CPB2 (carboxypeptidase B2)
- MIR19B1 (microRNA 19b-1)
- IL7 (interleukin 7)
- TNNI3 (troponin I3, cardiac type)
- TNFRSF1B (TNF receptor superfamily member 1B)
- MBL2 (mannose binding lectin 2)
- TIMP1 (TIMP metallopeptidase inhibitor 1)
- F2 (coagulation factor II, thrombin)
- CD40LG (CD40 ligand)
- CD28 (CD28 molecule)
- SELP (selectin P)
- CST3 (cystatin C)
- F3 (coagulation factor III, tissue factor)
- PLAU (plasminogen activator, urokinase)
- C20orf181 (chromosome 20 putative open reading frame 181)
- CYP2C19 (cytochrome P450 family 2 subfamily C member 19)
- HIF1A (hypoxia inducible factor 1 subunit alpha)
- TNFRSF11B (TNF receptor superfamily member 11b)
- CP (ceruloplasmin)
- PAPPA (pappalysin 1)
- CCL2 (C-C motif chemokine ligand 2)
- ADM (adrenomedullin)
- CAD (carbamoyl-phosphate synthetase 2, aspartate transcarbamylase, and dihydroorotase)
- IL10 (interleukin 10)
- CNR1 (cannabinoid receptor 1)
- IL1B (interleukin 1 beta)
- CD14 (CD14 molecule)
- GP1BA (glycoprotein Ib platelet subunit alpha)

Gene list: Angina, Unstable
